# alkylbase DNA N-glycosylase activity

Organism: Sus scrofa
Source: Gene Ontology annotations
Aspect: molecular function
Evidence codes: IBA biological aspect of ancestor; IEA electronic annotation

Catalysis of the reaction: DNA with alkylated base + H2O = DNA with abasic site + alkylated base. This reaction is the hydrolysis of DNA by cleavage of the N-C1' glycosidic bond between the target damaged DNA base and the deoxyribose sugar to remove an alkylated base, leaving an apyrimidinic or apurinic site.

Genes annotated directly (1):
- MPG (N-methylpurine DNA glycosylase): enables, IEA; IBA

Identifier: GO:0003905
Synonyms: alkylbase DNA glycosidase activity; DNA-3-methyladenine glycosidase II activity
Parent terms: is a DNA N-glycosylase activity
